Disease: Steatohepatitis
Species: Homo sapiens
Database: DisGeNET, all sources
UMLS: C2711227
Class: Disease or Syndrome

Score 0.3 or more (89):
APOB PNPLA3 CYP19A1 LDLR ATP7B CYP2E1 GPT LEP MTTP NFE2L2 PPARA SREBF1 TLR4 TNF SIRT1 FGF21 MIR34A PPARD PLIN2 PTEN NR1I2 CCL2 LEPR UCP2 XBP1
NR0B2 NR1H3 SERPINE1 ATF4 CAT IFNA2 CXCL8 MAT1A SOD1 SOD2 NR1H4 SLC13A5 MIR17 DDIT3 RIPK3 ANGPTL4 MIR150 BIRC3 CEBPB FOXA1 POMC PON1 SLC2A2 SIRT7 MIR384
STS SERPINA6 COL3A1 CYP1B1 F2 F2R GPX1 GPX4 HADHB HAS3 HHEX INS MYC PSMA5 PTMA SCD TF NREP SLC22A8 CYP7B1 NR1D1 GPD1L DHRS7 CYCS CNDP2
NEIL1 MIR10B MIR134 MIR139 MIR154 MIR183 MIR197 MIR219A1 MIR320A MIR148B MIR410 MIR503 MIR542 MIR449C

Score 0.1 to 0.3 (113):
CA3, PPARG, ATP5IF1, APOE, HNF4A, CPT1A, HFE, CIDEC, PCSK9, LIPA, ABHD5, AKT2, LIPE, EHMT1, HNRNPA1, PLIN1, SLC25A13, LMNA, PCK1, PCK2, BSCL2, PNPLA2, ACADVL, CAV1, CBS,
DDOST, FOS, SLC22A5, HNF1B, ZMPSTE24, AGPAT2, SAMM50, PRDM16, VMA12, CAVIN1, ACADL, ACADM, ADK, AKT1, ALB, ALDOB, RERE, ATP6AP1, BCS1L, CD36, COX15, CRP, DGUOK, DPP4, ETFA,
ETFB, ETFDH, FASN, FBP1, GABRD, GCG, GGT1, GPD1, HADH, HNRNPA2B1, HSD17B4, IL1B, IL6, KRT18, MARS1, PGM1, PHKA2, PHKG2, PMM2, POLD1, POLG, PRKAA1, PRKAA2, PRKAB1, SKI,
VCP, XRCC4, CNBP, ALMS1, KCNAB2, ADIPOQ, FARSB, POLR3A, LDLRAP1, SLC17A5, ACAD9, SLC40A1, MRPS7, MLXIPL, SAR1B, LARS1, PTRH2, TM6SF2, PRMT7, RMND1, ASXL2, LYRM4, TRAPPC11, ABCG5, ABCG8,
TARS2, CLPB, LMNB2, CEP19, GGTLC1, IFNL3, NSMCE2, MIR122, GGTLC5P, GGTLC3, GGT2P, GGTLC4P, LOC102724197

Score below 0.1, mostly text-mined (941):
CNR1, FBL, GABPA, STAT3, PPARGC1A, AHR, APOA1, APOC3, FOXO1, G6PC1, IGF1, INSR, NLRP3, ABCA1, AFP, FAS, EGFR, GCKR, MAP3K5, SHBG, SLC5A2, TP53, TFEB, DGAT2, ACOX1,
ACTB, AHSG, APRT, CASP3, ESR1, HIF1A, LCN2, MFAP1, MTHFR, MUC1, SERPINA1, PTGS2, TGFB1, XPR1, FGF19, MLYCD, FETUB, SIRT6, MBOAT7, ALDH2, AKR1B1, CD14, CETP, CTAA1, FABP1,
GLP1R, IKBKB, IL17A, LNPEP, SERPINB6, PIK3CA, PIK3CB, PIK3CD, PIK3CG, VDR, DGAT1, SQSTM1, HACD1, PEMT, CAP1, SORBS1, BRD4, CHPT1, ACACA, AGT, AQP7, CASP1, CPT2, DECR1, EGR1,
ERN1, GTF2H1, HMGB1, IFNA1, IFNA13, IL10, CXCL10, LBP, MT-CO2, CCL4, SREBF2, MAP3K7, HNF1A, VEGFA, CFLAR, SOCS3, KHDRBS1, LPIN1, NUP62, G0S2, DCTN4, ANGPTL8, RETN, GPR119, NRG4,
GPBAR1, MIR21, CCR2, MTCO2P12, ANPEP, APOD, BCL2A1, BDNF, CD44, CD68, CLTC, CNR2, MAPK14, CTNNB1, CYP7A1, ELANE, EPAS1, FAT1, FGL1, FLII, MTOR, GCK, GFER, GH1, FFAR1,
NR3C1, IFNG, IL18, IRF3, IRS1, JAK2, KHK, LGALS3, LRP1, MC4R, NR3C2, MPO, MT1B, P2RX7, ATP8B1, MAPK8, RBP4, CCL5, SFRP5, SLC4A1, SMPD1, SPINT1, ST14, TNFRSF1A, TPH1,
NR2C2, TRAF3, TRPV1, STAM, TP63, IRS2, EIF2AK3, NR1I3, NAMPT, CXCR6, SIRT3, SMUG1, ADIPOR1, AKR1B10, HAMP, CXCL16, ADIPOR2, PPP1R3B, LYPLAL1, BMPER, MLKL, FFAR4, HSD17B13, MIR29A, MIR33A,
ZGLP1, LINC01672, ACLY, AGTR1, AIRE, AQP9, BMAL1, ARR3, AVP, CCND1, BCL6, BHMT, BNIP3, CASP8, CASR, CD40LG, CEBPA, CHIT1, CCR5, CMKLR1, CNTF, KLF6, MAP3K8, CPT1B, NCAN,
CTF1, CTSD, CXADR, CYBB, CYP3A4, CYP8B1, DNMT1, E2F1, EDN1, EPO, PTK2B, FAP, FDFT1, FPR1, G6PD, GAPDH, GHR, GHSR, GIP, HGF, HMOX1, NR4A1, HSD11B1, HSPA1A, HSPA1B,
HSPA5, HSPA8, HTR2A, IDH2, IGF2, IGFBP7, IGLL1, IL1A, INSIG1, MAS1, NOTCH1, NTS, TNFRSF11B, PDK4, SERPINF1, PKM, PRKAR1A, PRL, PTPN1, RARA, RARRES2, RENBP, RORA, RPE65, SORT1,
SELENOP, SETMAR, SPG7, SPP1, STAR, STK11, CRIPTO3, TFF3, TYMS, UCP1, UVRAG, VDAC1, VLDLR, ST8SIA4, FGF23, KMT2D, ARID1A, SOAT2, IKBKG, ABCB11, BECN1, RIPK1, CREG1, CES2, HDAC3,
APLN, SELENBP1, USP10, LPAR2, MFN2, BCAP31, PRMT3, PSME3, TRIM13, FSTL3, AKR1A1, TXNIP, POSTN, IGF2BP2, TNFSF13B, HPSE, CKAP4, ADAMTS13, ATF6, BRD1, WWTR1, TIPARP, TOR1AIP1, INTU, ANGPTL3,
NPC1L1, CERS2, NUDT11, LAPTM4B, ACOT13, PDGFC, LRRC7, GPAM, ACE2, XYLT2, DHDDS, IMMP2L, IL33, C1QTNF5, SPPL3, REG3G, FNDC5, CERS6, OR10A4, ASPG, RTL1, LINC01194, MIR130A, MIR141, MIR200A,
MIR30C1, MIR30C2, PLIN5, MIR451A, CXADRP1, HNRNPA1P10, POTEF, FAS-AS1, AADAC, ACVR2B, ADH1B, PARP1, ADRA1A, ADRA2B, ADRB2, ADRB3, GRK2, AHCY, ABCD1, ALDH1A1, ALDH1A3, ALOX12, ALOX5, ALPP, AMFR,
AMPD1, AMPD2, ANGPT1, ANGPT2, ANXA6, AOX1, APOA4, APOC1, APOC4, ARNT, ART3, ASS1, ATF3, ATHS, ATIC, AZU1, BAX, BCL2, CFB, BGLAP, CEACAM1, BID, BLVRA, BMP4, ZFP36L1,
BRS3, C3, C3AR1, CASP2, CCK, CD1D, CD5L, CD34, ENTPD1, CD40, CD59, CD69, CDK4, CDKN2A, CDKN2B, CES1, CFTR, CHKA, CHUK, CLU, CMA1, CCR7, COX8A, CP, CPS1,
CRK, CS, CSF2, CSF3, CYP2A6, CYP2B6, CYP17A1, DAPK3, DBP, DCN, ACE, DDX3X, DES, CFD, DHCR7, NQO1, DIO3, DLAT, DNAH8, DNASE2, DNMT3B, DPYD, SLC26A3, ATN1, TYMP,
EDA, EDNRA, EIF2S1, EIF2S3, EP300, EPHB6, ERCC1, ERCC2, ESRRA, EZH2, FABP4, FABP5, FGF1, FGF5, FGFR4, FOXO3, FLT1, FN1, FOLR2, FPR2, NR5A2, FUT4, KDSR, GCGR, GDF1,
GDF2, MSTN, GDNF, GIPR, GCLC, GCLM, GLRX, GNA12, CXCR3, MCHR1, GPR35, GPR42, FFAR2, GPS2, CXCL1, PDIA3, GSK3B, GZMB, HADHA, HDAC1, HDLBP, HMGCR, FOXA2, HOXD13, HP,
HSF1, HTR1B, HTR2B, ICAM1, IFNAR1, IFNB1, IGFBP1, IGFBP2, IGFBP4, IK, IL3, IL4, IL6ST, CXCR2, IL11, IL11RA, IL13RA2, IL15, IRF6, ITGA1, ITGAM, ITGAX, ITGB2, ITPR2, JUN,
KRT8, KRT19, LALBA, LAMP1, LECT2, LIF, FADS1, LPL, LSAMP, CYP4F3, LTF, MCL1, DNAJB9, MEN1, MMP1, MMP9, MPST, MSRA, MST1R, MT-CO1, MT-ND3, MT-ND6, MTRR, MUC2, NCF2,
GNE, NNMT, NOS1, NOS2, NOS3, NPC1, NPPC, NUCB2, NR4A2, OPCML, OTC, P2RX5, P2RY2, PAEP, SERPINB2, PAPPA, ENPP1, PECAM1, CFP, PIN1, PKNOX1, PLG, PML, CTSA, PPID,
PTPA, PREP, PRKCA, PRKCB, PRKD1, MAPK1, MAP2K1, MAP2K7, PRTN3, PSMD10, PTBP1, PTN, PTPN6, RAC2, RAP1A, RARRES1, PLAAT4, RBL1, RELA, REN, TRIM27, RLN2, ROCK1, RPS6KB1, S100A4,
S100A10, CX3CL1, SELE, SET, SGK1, SHC1, SIAH1, ST6GAL1, SLC1A2, SLC2A4, SLC3A2, SLC10A1, SLC10A2, SLC16A1, SLPI, SMARCA4, SMN1, SMN2, SNAI1, SNAP25, SP1, SPTBN1, SRI, AKR1D1, SSTR4,
STAT4, STAT5B, SYT1, TAC1, ADAM17, TAFAZZIN, TBL1X, TCF7, PRDX2, TFAM, TFRC, TGFA, TGM2, THRB, TIMP1, TIMP3, TLR2, TLR3, NR2E1, TM7SF2, HSP90B2P, TRPC5, TSN, TXN, UBE3A,
UGCG, UGT2B4, USP4, XBP1P1, ZFP36, SLBP, AIMP2, SLC7A5, MADCAM1, NCOA3, NRIP1, KDM5D, FZD7, PLA2G6, NCK2, DYRK3, OGT, PIK3R3, BHLHE40, STC2, SOCS1, MBTPS1, TNFSF14, TNFSF10, DLK1,
TRIM24, GGH, CCN4, ALDH1A2, VNN1, EIF2B5, EIF2S2, MBD2, SART1, MYOM2, IL32, NOG, KLF4, GLP2R, PPIG, GRAP2, FADS2, GDF15, MACROH2A1, CCL4L2, H6PD, ABCG1, NOS1AP, HDAC9, KMT2B,
BMS1, IP6K1, KEAP1, GAB2, PLPPR4, SCO2, SRA1, HDAC5, ABCB6, DNM1L, PQBP1, PPIF, LRPPRC, TRIB1, PLIN3, STAM2, TLR6, RAPGEF3, PRMT5, FAM3C, VAV3, FST, CREB3, STK25, HYOU1,
PRDX4, AGPAT1, CXCL13, AHSA1, ERLIN1, CELF1, EBP, CERS1, NES, IQGAP2, CCL27, PGRMC1, PNPLA6, RAB40B, SLC27A5, SLC27A4, SLC27A2, NUS1P3, DEPP1, RAPGEF4, FSTL1, DUSP12, USP18, ECD, VSIG4,
MGLL, SYNPO, SIRT2, KDM4B, PHLPP2, SARM1, MPRIP, FAF2, SULF1, SIK2, ICOSLG, CRTC1, SLC39A14, DDAH1, RIGI, CD2AP, PPP1R15A, SLC7A11, SDF2L1, BAMBI, NOCT, POC1A, RNF19A, SIN3A, KRT23,
ACOT11, ATRNL1, POLDIP2, TRPC4AP, ZBTB20, FBXO3, RNU1-1, LAMP3, BBC3, GNMT, PDLIM3, RABGEF1, MCAT, MCTS1, KLF15, SETD2, PYCARD, TBK1, REPIN1, SNX10, RRM2B, NOX4, DELEC1, IL22, HEBP1,
LEF1, PLEKHO1, GOLM1, TLR7, TLR8, GDE1, RTRAF, TPPP3, ACSL5, ARID4B, FAM3B, TERF2IP, TOLLIP, CCHCR1, DLL4, EGLN1, RETSAT, RNF125, NMRK1, AGGF1, RCBTB1, NAT10, PACC1, CWF19L1, FBXW7,
MEG3, BATF3, RBM38, TMEM127, NLRP2, USE1, ACSS2, CMAS, APOM, MYDGF, SUCNR1, SPHK2, ACKR3, SLURP1, SMURF1, AICDA, SUGP1, CCAR2, CREBZF, PCTP, MID1IP1, PRM3, TRPV4, ALOXE3, ELOVL5,
SMOC2, TMBIM1, ROBO3, GORASP1, ACBD3, DEPTOR, IL25, ETNPPL, PINK1, WNK1, UBE2Z, AACS, FUNDC2, DUSP26, FTO, FSD1, NLRX1, STEAP4, TBL1XR1, SUV39H2, KCTD17, GSDMD, PIF1, ASRGL1, SPX,
HM13, TRIM8, MAP1LC3B, MFRP, TLCD3B, FSD1L, BCO2, NLRC5, SYVN1, LCOR, ZGPAT, CARD6, CREB3L3, HAVCR2, TBL1Y, ZNF300, MTG1, FANK1, PRRT2, PGLYRP2, NUS1, MOGAT1, CLNK, TWIST2, OR10J5,
FAM168B, NADK2, S100A16, SESN3, APCDD1, SIK1, ERFE, CCDC80, PAQR3, KLB, PPM1K, AWAT1, SLC16A11, PAQR7, SGMS2, CRTC2, JAZF1, HSPA12A, HCA1, NEAT1, SLC25A47, LAMA1, THEM5, STING1, GOLGA6A,
IRGM, IRF2BP2, AQP12A, MALAT1, CCL4L1, MIRLET7C, MIR126, MIR132, MIR136, MIR144, MIR149, MIR155, MIR15B, MIR192, MIR20A, MIR200C, MIR203A, MIR221, MIR223, MIR24-1, MIR296, MIR17HG, EIF2AK4, MIR367, MIR375,
MIR423, HYCC1, PPP1R3G, DNLZ, CD24, MIR1224, MIR4258, OCLN, APOC4-APOC2, MIR6793, LOC102724560, SAP30-DT, LARP1BP2, RNU6-392P, H3P14, H3P10
